# Dyssomnias

Organism: Homo sapiens
Source: DisGeNET, all sources
Class: Mental or Behavioral Dysfunction

Score 0.3 or more (1):
RAI1

Score 0.1 to 0.3 (166):
ATXN3, PRNP, CDKL5, MBD5, ASXL3, ADH1C, AGA, ASPA, CTNNB1, DBH, DCTN1, DDC, SARDH, EIF4G1, EML1, FGFR1, FLII, FLT1, GBA1, GCH1, GLRA1, GLRB, GLUD2, GNAO1, GNS,
GRIK2, HDC, HNMT, NDST1, IDUA, KCNA1, MAPT, MECP2, KMT2A, NAGLU, NDP, NEUROD2, NR4A2, OTX2, PIGC, POU1F1, PPT1, PROP1, RAD21, CLIP1, SARS1, ATXN2, ATXN8OS, SCN2A, SGSH,
ST3GAL3, SLC2A1, SLC18A2, SMARCC2, SNCA, SOX2, SOX3, SPR, STXBP1, TBP, TCF20, TFAP2B, THRA, THRB, NKX2-1, TRHR, TRIO, TSHB, TSHR, EZR, WFS1, EPM2A, TUSC3, LHX3, SMC1A,
PRSS12, CASK, CRADD, HESX1, PIGQ, USP8, SMC3, AIFM1, SLC6A5, AIMP1, MED23, TECR, GABBR2, SNCAIP, HDAC4, ARNT2, GPHN, WARS2, SLC9A6, DEAF1, CORIN, STAG2, KDM5B, WDR4, SEPTIN9,
LIAS, WDR45, MAN1B1, PNKP, TNIK, IQSEC2, SPART, VPS13A, SATB2, DNAJC13, WASHC4, ADNP, FRRS1L, FBXO7, ATXN10, NIPBL, RTTN, SIN3A, GIGYF2, HIBCH, BSCL2, DCPS, SLC45A1, NSDHL, SEPSECS,
CRBN, PIGP, RSRC1, CC2D1A, NSUN2, LINS1, SETD5, ATAD3A, VPS35, HDAC8, FMN2, FERRY3, GATAD2B, CHD8, EPG5, CDH23, MBOAT7, SLC25A22, FBXO31, EHMT1, ZC3H14, PGAP1, EDC3, LMAN2L, TRIM8,
MED25, TRAPPC9, ATAD1, LHX4, SLITRK1, LRRK2, METTL23, PROKR2, HGSNAT, B3GALNT2, SIK1, ARX, STOX1, MFSD8, NHLRC1, CISD2

Score below 0.1, mostly text-mined (69):
CRP, HCRT, APOE, COMT, IL6, MAOA, TIMELESS, COPD, ACHE, ACP5, AGRP, BBS2, FLVCR2, CECR, CSE1L, CSF1R, CSF2, CSN1S1, ACE, ESR1, FANCC, FLG, FMR1, GDF1, GH1,
GLI2, HCRTR2, IFNA2, IL1B, LAMC2, MEIS1, NBN, NFKB2, NHS, PAX6, PER1, PNN, PRL, PSG2, PSG3, REN, BRD2, ATXN1, SCD, CCL4, STAC, TNF, UMOD, VEGFA, VIP,
XPO1, PAX8, SRPX, PER3, ARTN, KL, CCL4L2, IGSF6, CERS1, PRSS21, REM1, PLXNA3, PDSS2, MPPE1, ASPSCR1, OPN4, NALCN, CCL4L1, PLF

UMLS: C0700201
